GO term: regulation of postsynaptic neurotransmitter receptor internalization
Species: Macaca mulatta
Database: Gene Ontology annotations
Description: Any process that modulates the frequency, rate or extent of endocytosis of neurotransmitter receptor at the postsynapse.
Identifier: GO:0099149
Synonyms: regulation of postsynaptic neurotransmitter receptor endocytosis
Parent terms: is a regulation of receptor internalization; is a regulation of biological quality
Regulates: regulates postsynaptic neurotransmitter receptor internalization
Aspect: biological process
Evidence codes: IBA biological aspect of ancestor; IEA electronic annotation

Genes annotated directly (2):
- GSG1L (GSG1 like): involved in, IBA; IEA
- TAMALIN (trafficking regulator and scaffold protein tamalin): involved in, IEA; IBA

Genes annotated directly: involved in, IEA (14):
- ATAD1 (ATPase family AAA domain containing 1)
- DRD4 (dopamine receptor D4)
- HIP1 (huntingtin interacting protein 1)
- ITGB3 (integrin subunit beta 3)
- NCDN (neurochondrin)
- NRG1 (neuregulin 1)
- NUMB (NUMB endocytic adaptor protein)
- OPHN1 (oligophrenin 1)
- PIP5K1C (phosphatidylinositol-4-phosphate 5-kinase type 1 gamma)
- PPP3R1 (protein phosphatase 3 regulatory subunit B, alpha)
- RABEP1 (rabaptin, RAB GTPase binding effector protein 1)
- SUSD4 (sushi domain containing 4)
- SYT17 (synaptotagmin 17)
- VAC14 (VAC14 component of PIKFYVE complex)

Genes annotated directly: involved in, IBA (4):
IQSEC1, IQSEC2, IQSEC3, RNF216
